PMC4926300-13072 2016 74 MOESM3 ESM.xlsx-DM Genes-Alias DMPK
Homo sapiens, Enrichr library Rummagene kinases

Study: PMC4926300
Set type: gene sets mined from supplementary tables of open-access papers
Resource: https://rummagene.com/

Genes (14):
ARHGAP31, ASIC3, CCSER2, GAREM2, GET4, LAMTOR4, NREP, PCED1A, PROSER2, SIGLEC1, SIGLEC24P, SIGLECL1, SLC52A3, TAB1
